# contractile muscle fiber

Organism: Canis lupus familiaris
Source: Gene Ontology annotations
Aspect: cellular component
Evidence codes: IEA electronic annotation

Fibers, composed of actin, myosin, and associated proteins, found in cells of smooth or striated muscle.

Genes annotated directly: located in, IEA (8):
GJA1, SMPX, MYL1, MYH3, CRYAB, PLEC, SMTNL1, DES

Further genes annotated to more specific terms (170):
A0A8I3MV57, A0A8I3NNA5, A0A8I3PJM3, A0A8I3PP45, A0A8I3PVT0, A0A8I3Q9G4, A0A8I3QB47, ABLIM2, ABRA, ACTA1, ACTA2, ACTC1, ACTN2, ACTN3, ADPRHL1, AHNAK, AKAP4, ANKRD1, ANKRD2, ARHGEF25, ASB2, ATP2B4, BAG3, BMP10, C10orf71,
CACNA1D, CASQ1, CASQ2, CAVIN4, CFL2, CMYA5, COL6A1, CSRP1, CSRP2, CSRP3, CTNNB1, DBN1, DCTN4, DMD, DNAJB4, DST, FBP2, FBXL22, FBXO32, FHL2, FHL3, FHL5, FKBP1B, FRG1, GLRX3,
HOMER1, HRC, IGSF22, ILK, ITGB1BP2, JPH1, JPH2, KCNJ8, KCNN1, KCNN2, KCNN3, KLHL40, KLHL41, KY, LDB3, LGALS7B, LMAN1, LMOD1, LMOD2, LMOD3, LOC487974, LRRC10, LRRC39, MMP2, MTM1,
MTMR12, MYBPC1, MYBPC2, MYBPC3, MYBPH, MYBPHL, MYH1, MYH11, MYH13, MYH15, MYH16, MYH2, MYH4, MYH7, MYH7B, MYH8, MYL12B, MYL2, MYL3, MYL4, MYL7, MYO18B, MYOD1, MYOM1, MYOM2,
MYOM3, MYOT, MYOZ1, MYOZ2, MYOZ3, MYPN, MYZAP, NBR1, NEB, NEBL, NEXN, NOS1, NRAP, PALLD, PARVA, PARVB, PDLIM1, PDLIM2, PDLIM3, PDLIM4, PDLIM5, PECAM1, PGM5, PPP1R12A, PPP1R12B,
PPP2R5A, PYROXD1, REM1, RYR1, RYR2, RYR3, SCN1A, SCN3B, SCN5A, SCO1, SCO2, SMN, SPTBN1, SQSTM1, SRI, STUB1, SVIL, SYNC, SYNE1, SYNE2, SYNM, SYNPO, SYNPO2, SYNPO2L, TCAP,
TMOD1, TMOD3, TMOD4, TNNC1, TNNI1, TNNI2, TNNI3, TNNT1, TNNT2, TNNT3, TRIM32, TRIM54, TRIM63, TTN, TUFT1, TWF1, TWF2, UNC45B, VCL, XIRP2

Identifier: GO:0043292
Synonyms: contractile fibre
Parent terms: is a intracellular membraneless organelle; is a supramolecular fiber; part of cytoplasm
Child terms with annotated genes: muscle myosin complex (2); myofibril (173); smooth muscle contractile fiber (2); striated muscle dense body (1)
